Transcription factor: ING4 (inhibitor of growth family member 4)
Species: Homo sapiens
Database: TFLink, small-scale evidence

Targets (15):
- ANGPT1 (angiopoietin 1): inferred by curator [TRRUST]; PMID 29087512, 20707719
- ARL6IP5 (ARF like GTPase 6 interacting protein 5): inferred by curator [TRRUST]; PMID 24157826, 29087512
- BAX (BCL2 associated X, apoptosis regulator): inferred by curator [TRRUST]; PMID 29087512, 20707719
- BCL2 (BCL2 apoptosis regulator): inferred by curator [TRRUST]; PMID 19895734, 29087512, 20707719
- CASP3 (caspase 3): inferred by curator [TRRUST]; PMID 19895734, 29087512
- CCND1 (cyclin D1): inferred by curator [TRRUST]; PMID 29087512, 18399550
- CDKN1A (cyclin dependent kinase inhibitor 1A): inferred by curator [TRRUST]; PMID 29087512, 15882981, 20707719
- CDKN1B (cyclin dependent kinase inhibitor 1B): inferred by curator [TRRUST]; PMID 29087512, 20707719, 18399550
- CXCL8 (C-X-C motif chemokine ligand 8): inferred by curator [TRRUST]; PMID 29087512, 20707719, 17848618
- NGF (nerve growth factor): inferred by curator [TRRUST]; PMID 29087512, 22078444
- NTRK1 (neurotrophic receptor tyrosine kinase 1): inferred by curator [TRRUST]; PMID 29087512, 22078444
- PTGS2 (prostaglandin-endoperoxide synthase 2): inferred by curator [TRRUST]; PMID 29087512, 18399550
- SKP2 (S-phase kinase associated protein 2): inferred by curator [TRRUST]; PMID 29087512, 18399550
- SPP1 (secreted phosphoprotein 1): inferred by curator [TRRUST]; PMID 29087512, 17848618
- TP53 (tumor protein p53): inferred by curator [TRRUST]; PMID 19895734, 29087512
